leukocyte homeostasis
Rattus norvegicus, Gene Ontology annotations

The process of regulating the proliferation and elimination of cells of the immune system such that the total number of cells of a particular cell type within a whole or part of an organism is stable over time in the absence of an outside stimulus.

Identifier: GO:0001776
Synonyms: immune cell homeostasis; leucocyte homeostasis
Parent terms: is a immune system process; is a homeostasis of number of cells
Child terms with annotated genes: neutrophil homeostasis (23); lymphocyte homeostasis (75); mast cell homeostasis (1); monocyte homeostasis (3); dendritic cell homeostasis (2); macrophage homeostasis (1); eosinophil homeostasis (3); basophil homeostasis (1)
Aspect: biological process
Evidence codes: ISO sequence orthology

Genes annotated directly (1):
- Flt3 (Fms related receptor tyrosine kinase 3): involved in, ISO

Genes annotated directly: acts upstream of or within, ISO (9):
- Bbip1 (BBSome interacting protein 1)
- Bak1 (BCL2-antagonist/killer 1)
- Bcl2l11 (Bcl2-like 11)
- Bbs4 (Bardet-Biedl syndrome 4)
- Bax (BCL2 associated X, apoptosis regulator)
- Nkx2-3 (NK2 homeobox 3)
- Cxcl6 (C-X-C motif chemokine ligand 6)
- Men1 (menin 1)
- Bcl2 (BCL2, apoptosis regulator)

Further genes annotated to more specific terms (95):
Abl1, Ahr, Aim2, Akt1, Anxa1, Axl, Bap1, Btk, C5, Camlg, Casp3, Ccnb2, Ccr2, Cd101, Cfh, Chst3, Coro1a, Csf1r, Dnaja3, Dock10, Dock11, Enpp1, Fadd, Fam3d, Fas,
Foxn1, Foxp3, Gapt, Gimap5, Gpr15lg, Gpr174, Gpr183, Hcar2, Hif1a, Hmgb1, Ifng, Ikbkb, Ikbkg, Il2ra, Il6, Itgam, Jak3, Jam3, Lat, Lgals2, Lyn, Mecom, Mef2c, Mertk, Mpl,
Mthfd1, Mthfd1-ps1, Nckap1l, P2rx7, Pacs1, Pde4b, Pik3cd, Pirb, Pkn1, Pmaip1, Ppp2ca, Ppp2r1a, Ppp2r3c, Ppp3cb, Rag1, Rc3h1, Rc3h2, Ripk3, Rps6, Sh2b2, Sh2b3, Sit1, Siva1, Skil, Slc15a4,
Slc39a3, Slc40a1, Slc46a2, Sos1, Sos2, Spns2, Spta1, Stat5a, Stat5b, Tgfb1, Tnfaip3, Tnfrsf13b, Tnfrsf13c, Tnfsf13, Tnfsf13b, Traf3ip2, Tspan9, Wdr37, Xkr8, Zc3h8
